Organism: Canis lupus familiaris
Source: Gene Ontology annotations
Aspect: biological process
Evidence codes: IBA biological aspect of ancestor; IEA electronic annotation

Genes annotated directly (4):
- CST7 (cystatin F): involved in, IBA; IEA
- NR1D1 (nuclear receptor subfamily 1 group D member 1): involved in, IEA
- SYT11 (synaptotagmin 11): involved in, IEA
- TAFA3 (TAFA chemokine like family member 3): involved in, IBA; IEA

GO term: negative regulation of microglial cell activation
Any process that stops, prevents or reduces the frequency, rate or extent of microglial cell activation.
Identifier: GO:1903979
Synonyms: down regulation of microglial cell activation; down-regulation of microglial cell activation; downregulation of microglial cell activation
Parent terms: is a negative regulation of macrophage activation; is a negative regulation of neuroinflammatory response; is a regulation of microglial cell activation
Regulates: negatively regulates microglial cell activation
